Organism: Pseudomonas aeruginosa PAO1
Source: Gene Ontology annotations
Aspect: biological process
Evidence codes: IMP mutant phenotype

Genes annotated directly (2):
- PA5166 (two-component response regulator): involved in, IMP PMID:21725012
- PA5165 (two-component sensor): involved in, IMP PMID:21725012

GO term: positive regulation of organic acid transport
Any process that activates or increases the frequency, rate or extent of the directed movement of organic acids into, out of or within a cell, or between cells, by means of some agent such as a transporter or pore.
Identifier: GO:0032892
Synonyms: up regulation of organic acid transport; up-regulation of organic acid transport; upregulation of organic acid transport
Parent terms: is a regulation of organic acid transport; is a positive regulation of transport
Regulates: positively regulates organic acid transport
